# Neural crest cell migration in cancer

Organism: Homo sapiens
Source: Harmonizome dataset WikiPathways Pathways 2024
Set type: pathway
Association: protein-pathway associations from curated pathways
Measurement: association by literature curation

Genes (43):
- AKT1 (AKT serine/threonine kinase 1)
- AKT2 (AKT serine/threonine kinase 2)
- AKT3 (AKT serine/threonine kinase 3)
- ARF1 (ARF GTPase 1)
- BDNF (brain derived neurotrophic factor)
- BUB1B-PAK6 (BUB1B-PAK6 readthrough)
- CDH11 (cadherin 11)
- EPHB1 (EPH receptor B1)
- EPHB2 (EPH receptor B2)
- EPHB3 (EPH receptor B3)
- EPHB4 (EPH receptor B4)
- EPHB6 (EPH receptor B6)
- F2RL2 (coagulation factor II thrombin receptor like 2)
- FOS (Fos proto-oncogene, AP-1 transcription factor subunit)
- JUN (Jun proto-oncogene, AP-1 transcription factor subunit)
- KIDINS220 (kinase D interacting substrate 220)
- MMP2 (matrix metallopeptidase 2)
- MMP8 (matrix metallopeptidase 8)
- MMP9 (matrix metallopeptidase 9)
- NGEF (neuronal guanine nucleotide exchange factor)
- NGFR (nerve growth factor receptor)
- NTRK2 (neurotrophic receptor tyrosine kinase 2)
- PAK1 (p21 (RAC1) activated kinase 1)
- PAK2 (p21 (RAC1) activated kinase 2)
- PAK3 (p21 (RAC1) activated kinase 3)
- PAK4 (p21 (RAC1) activated kinase 4)
- PAK5 (p21 (RAC1) activated kinase 5)
- PAK6 (p21 (RAC1) activated kinase 6)
- PIK3CA (phosphatidylinositol-4,5-bisphosphate 3-kinase catalytic subunit alpha)
- PIK3CB (phosphatidylinositol-4,5-bisphosphate 3-kinase catalytic subunit beta)
- PIK3CD (phosphatidylinositol-4,5-bisphosphate 3-kinase catalytic subunit delta)
- PIK3CG (phosphatidylinositol-4,5-bisphosphate 3-kinase catalytic subunit gamma)
- PIK3R3 (phosphoinositide-3-kinase regulatory subunit 3)
- PIK3R4 (phosphoinositide-3-kinase regulatory subunit 4)
- PIK3R5 (phosphoinositide-3-kinase regulatory subunit 5)
- PIK3R6 (phosphoinositide-3-kinase regulatory subunit 6)
- RAC1 (Rac family small GTPase 1)
- RHOA (ras homolog family member A)
- SORT1 (sortilin 1)
- STAT3 (signal transducer and activator of transcription 3)
- TIAM1 (TIAM Rac1 associated GEF 1)
- TRIO (trio Rho guanine nucleotide exchange factor)
- TWIST1 (twist family bHLH transcription factor 1)

Link: https://www.wikipathways.org/pathways/WP4565.html
